GO term: regulation of translation initiation in response to endoplasmic reticulum stress
Species: Macaca mulatta
Database: Gene Ontology annotations
Description: Any process that modulates the frequency, rate or extent of translation initiation, as a result of endoplasmic reticulum stress.
Identifier: GO:0036491
Synonyms: regulation of translation initiation in response to ER stress
Parent terms: is a regulation of translation in response to endoplasmic reticulum stress; is a regulation of translational initiation in response to stress
Child terms with annotated genes: positive regulation of translation initiation in response to endoplasmic reticulum stress (1)
Aspect: biological process
Evidence codes: IEA electronic annotation

Genes annotated directly (2):
- NCK1 (NCK adaptor protein 1): involved in, IEA
- NCK2 (NCK adaptor protein 2): involved in, IEA

Further genes annotated to more specific terms (1):
DNAJC3
